Set: synaptic signaling via neuropeptide
Species: Homo sapiens
Database: Harmonizome dataset SynGO Synaptic Gene Annotations
Set type: biological term
Association: gene-biological terms associations from curated gene annotations
Measurement: association by literature curation

Genes (8):
CCK NPPA NPY NPY1R NPY2R NPY5R PENK VGF
